Organism: Xenopus laevis
Source: Alliance of Genome Resources disease annotations
Evidence codes: IEA electronic annotation

Associated genes (2):
- acox1.L (acyl-CoA oxidase 1, palmitoyl L homeolog): implicated via orthology, IEA based on ACOX1 (Hsa)
- acox1.S (acyl-CoA oxidase 1, palmitoyl S homeolog): implicated via orthology, IEA based on ACOX1 (Hsa)

Disease: Mitchell syndrome
A peroxisomal disease characterized by progressive episodic demyelination, sensorimotor polyneuropathy, and hearing loss that has material basis in heterozygous mutation in the ACOX1 gene on chromosome 17q25.1.
Identifier: DOID:0070516
Synonyms: MITCH
Parent terms: is a autosomal dominant disease; is a demyelinating polyneuropathy; is a Hearing Loss; is a peroxisomal disease
